Organism: Drosophila melanogaster
Source: Gene Ontology annotations
Aspect: biological process
Evidence codes: IBA biological aspect of ancestor; IDA direct assay; IEA electronic annotation; IMP mutant phenotype; ISS sequence or structural similarity; NAS non-traceable author statement; TAS traceable author statement

Genes annotated directly (22):
- if (inflated): involved in, TAS PMID:10936444; IBA
- rst (roughest): involved in, NAS PMID:19515699; IBA
- bib (big brain): involved in, IDA PMID:19467350
- ds (dachsous): involved in, IMP PMID:16687445
- mew (multiple edematous wings): involved in, TAS PMID:10936444; IBA
- arm (armadillo): involved in, IMP PMID:15479740; IMP PMID:18460582; IBA
- bves (bves): involved in, ISS
- CG32087 (uncharacterized protein): involved in, ISS
- hbs (hibris): involved in, NAS PMID:19515699; IBA
- CadN (Cadherin-N): involved in, IEA; IBA
- p130CAS (p130CAS): involved in, IMP PMID:20808771
- shg (shotgun): involved in, IMP PMID:15479740; IEA
- ed (echinoid): involved in, IDA PMID:12668620; IMP PMID:15809032; IBA
- CadN2 (Cadherin-N2): involved in, IEA; IBA
- sns (sticks and stones): involved in, NAS PMID:19515699; IBA
- p120ctn (p120 catenin): involved in, IEA; IBA
- blo (bloated): involved in, IMP PMID:9755209
- ft (fat): involved in, IMP PMID:16687445
- Bsg (Basigin): involved in, IMP PMID:17548512; IMP PMID:19782733
- Nrg (Neuroglian): involved in, IDA PMID:12668620; IEA
- kirre (kin of irre): involved in, NAS PMID:19515699; IBA
- pyd (polychaetoid): involved in, IMP PMID:16782014; IBA

Genes annotated directly: involved in, IEA (7):
Ama, NijA, NijB, NijC, Nlg2, Nrx-1, tutl

Genes annotated directly: involved in, IBA (23):
alpha-Cat, mys, dlg1, Itgbn, rhea, scb, pwn, tei, fra, scrib, boi, Sry-alpha, sdk, Spt, ihog, CG45049, plum, ItgaPS4, Zyx, ItgaPS5, CG45263, stck, fred

Complexes and other annotated entities (4):
- hbs-kirre cell adhesion complex: involved in, NAS PMID:19515699
- hbs-rst cell adhesion complex: involved in, NAS PMID:19515699
- rst-sns cell adhesion complex: involved in, NAS PMID:19515699
- sns-kirre cell adhesion complex: involved in, NAS PMID:19515699

Further genes annotated to more specific terms (75):
Ten-a, CG34353, ImpL2, fz, Src64B, Nlg4, Cad96Ca, Ten-m, Dscam3, klg, beat-IIa, Nlg3, otk2, CG43333, beat-VII, Dscam2, stan, Dscam4, Cad88C, Lac, beat-Ia, beat-Vc, fipi, lectin-37Db, Cad86C,
otk, beat-Vb, beat-IIb, cno, CG7166, CG13506, CG15080, Csk, brn, wrapper, beat-Ic, beat-Va, RanBPM, Con, Cad74A, caps, Girdin, Lectin-galC1, lectin-37Da, CG5758, lectin-22C, bdl, Cad89D, Cont, fw,
Cad99C, beat-Ib, glec, beat-IIIb, Fas3, beat-VI, chp, egh, Nrt, Cad96Cb, Nlg1, CG9095, beat-IIIa, lectin-24A, beat-IV, Cals, Fas1, Fas2, kug, Cad87A, mop, beat-IIIc, Src42A, baz, Rab4

GO term: cell-cell adhesion
The attachment of one cell to another cell via adhesion molecules.
Identifier: GO:0098609
Parent terms: is a cell adhesion
Child terms with annotated genes: homophilic cell-cell adhesion (49); heterophilic cell-cell adhesion (30); neuron cell-cell adhesion (6); calcium-independent cell-cell adhesion (1); calcium-dependent cell-cell adhesion (23); homotypic cell-cell adhesion (3); cell-cell adhesion mediated by cadherin (16); epithelial cell-cell adhesion (11); regulation of actin cytoskeleton organization by cell-cell adhesion (1); synaptic membrane adhesion (2)
